# spindle position orientation defective early emb WBPhenotype:0000761

Organism: Caenorhabditis elegans
Source: WormEnrichr library Phenotypes WormBase 2018
Set type: genes associated with a phenotype

Genes (34):
klc-1, par-6, uaf-1, dnc-2, lin-5, eat-3, par-2, cdc-42, rsa-1, air-2, nmy-2, enpl-1, arx-1, ooc-5, par-1, bub-3, lis-1, zyg-9, unc-73, klc-2, goa-1, C33D9.13, F35A5.8, cap-2, cdk-4,
nud-1, rga-8, chp-1, dnc-1, mlc-4, gpb-1, T12A7.7, tbb-2, paa-1
